Anal cancer
Homo sapiens, Enrichr library Rare Diseases AutoRIF Gene Lists

Set type: genes associated with a disease
Resource: https://amp.pharm.mssm.edu/geneshot/

Genes (106):
- TG (thyroglobulin)
- OSCAR (osteoclast associated Ig-like receptor)
- STAT3 (signal transducer and activator of transcription 3)
- CEACAM5 (CEA cell adhesion molecule 5)
- TERT (telomerase reverse transcriptase)
- CD34 (CD34 molecule)
- TLE5 (TLE family member 5, transcriptional modulator)
- PDF (peptide deformylase, mitochondrial)
- BRCA2 (BRCA2 DNA repair associated)
- CCS (copper chaperone for superoxide dismutase)
- VEGFA (vascular endothelial growth factor A)
- PIK3CA (phosphatidylinositol-4,5-bisphosphate 3-kinase catalytic subunit alpha)
- CD44 (CD44 molecule (IN blood group))
- NPS (neuropeptide S)
- HRAS (HRas proto-oncogene, GTPase)
- CDX2 (caudal type homeobox 2)
- TF (transferrin)
- DST (dystonin)
- COIL (coilin)
- SPR (sepiapterin reductase)
- CDKN1A (cyclin dependent kinase inhibitor 1A)
- PVR (PVR cell adhesion molecule)
- CASP8 (caspase 8)
- BID (BH3 interacting domain death agonist)
- FAP (fibroblast activation protein alpha)
- AKT1 (AKT serine/threonine kinase 1)
- MIP (major intrinsic protein of lens fiber)
- TP53 (tumor protein p53)
- RHO (rhodopsin)
- PCNA (proliferating cell nuclear antigen)
- EPHX1 (epoxide hydrolase 1)
- MARCO (macrophage receptor with collagenous structure)
- MYC (MYC proto-oncogene, bHLH transcription factor)
- MTOR (mechanistic target of rapamycin kinase)
- CDKN2A (cyclin dependent kinase inhibitor 2A)
- NRAS (NRAS proto-oncogene, GTPase)
- ARC (activity regulated cytoskeleton associated protein)
- CIC (capicua transcriptional repressor)
- POR (cytochrome p450 oxidoreductase)
- ESD (esterase D)
- PREP (prolyl endopeptidase)
- SLN (sarcolipin)
- PTEN (phosphatase and tensin homolog)
- SRI (sorcin)
- PALM (paralemmin)
- FAS (Fas cell surface death receptor)
- AHR (aryl hydrocarbon receptor)
- CASP3 (caspase 3)
- SCX (scleraxis bHLH transcription factor)
- MLH1 (mutL homolog 1)
- BRAF (B-Raf proto-oncogene, serine/threonine kinase)
- GAN (gigaxonin)
- PIP (prolactin induced protein)
- CHIA (chitinase acidic)
- VIP (vasoactive intestinal peptide)
- KRAS (KRas proto-oncogene, GTPase)
- MMP9 (matrix metallopeptidase 9)
- TYR (tyrosinase)
- LIF (LIF interleukin 6 family cytokine)
- SACS (sacsin molecular chaperone)
- MKI67 (marker of proliferation Ki-67)
- BCR (BCR activator of RhoGEF and GTPase)
- NODAL (nodal growth differentiation factor)
- HP (haptoglobin)
- GAL (galanin and GMAP prepropeptide)
- ALK (ALK receptor tyrosine kinase)
- APC (APC regulator of Wnt signaling pathway)
- PGC (progastricsin)
- LARS1 (leucyl-tRNA synthetase 1)
- CD4 (CD4 molecule)
- C2 (complement C2)
- FOXP3 (forkhead box P3)
- GCA (grancalcin)
- CAD (carbamoyl-phosphate synthetase 2, aspartate transcarbamylase, and dihydroorotase)
- PTS (6-pyruvoyltetrahydropterin synthase)
- PAH (phenylalanine hydroxylase)
- ITCH (itchy E3 ubiquitin protein ligase)
- KY (kyphoscoliosis peptidase)
- EGF (epidermal growth factor)
- C6 (complement C6)
- PHIP (PHIP subunit of CUL4-Ring ligase complex)
- BAD (BCL2 associated agonist of cell death)
- LIPA (lipase A, lysosomal acid type)
- PTGS2 (prostaglandin-endoperoxide synthase 2)
- STAR (steroidogenic acute regulatory protein)
- AFP (alpha fetoprotein)
- RAN (RAN, member RAS oncogene family)
- BRCA1 (BRCA1 DNA repair associated)
- KIT (KIT proto-oncogene, receptor tyrosine kinase)
- SRC (SRC proto-oncogene, non-receptor tyrosine kinase)
- MAK (male germ cell associated kinase)
- UBC (ubiquitin C)
- MUC1 (mucin 1, cell surface associated)
- AFM (afamin)
- ERBB2 (erb-b2 receptor tyrosine kinase 2)
- RET (ret proto-oncogene)
- EPCAM (epithelial cell adhesion molecule)
- EGFR (epidermal growth factor receptor)
- POLE (DNA polymerase epsilon, catalytic subunit)
- SRM (spermidine synthase)
- ANG (angiogenin)
- F2 (coagulation factor II, thrombin)
- CRP (C-reactive protein)
- PTMS (parathymosin)
- TNF (tumor necrosis factor)
- REN (renin)
